Gene list: PLAT
Species: Homo sapiens
Database: Enrichr library BioPlex 2017
Set type: proteins that physically interact with the named protein or belong to its complex
Resource: http://bioplex.hms.harvard.edu/

Genes (10):
- DEFA1 (defensin alpha 1)
- FGL1 (fibrinogen like 1)
- IGFBP1 (insulin like growth factor binding protein 1)
- PLA2G10 (phospholipase A2 group X)
- SERPINA10 (serpin family A member 10)
- SERPINB2 (serpin family B member 2)
- SERPINB6 (serpin family B member 6)
- SERPINE2 (serpin family E member 2)
- SERPING1 (serpin family G member 1)
- TMEM25 (transmembrane protein 25)
